Arthropathy
Homo sapiens, DisGeNET, all sources

UMLS: C0022408
Class: Disease or Syndrome

Score 0.3 or more (1):
LTF

Score 0.1 to 0.3 (19):
- HFE (homeostatic iron regulator)
- COL2A1 (collagen type II alpha 1 chain)
- PRG4 (proteoglycan 4)
- MMP2 (matrix metallopeptidase 2)
- CCN6 (cellular communication network factor 6)
- SAMHD1 (SAM and HD domain containing deoxynucleoside triphosphate triphosphohydrolase 1)
- ANKH (ANKH inorganic pyrophosphate transport regulator)
- TRPV4 (transient receptor potential cation channel subfamily V member 4)
- ALPL (alkaline phosphatase, biomineralization associated)
- BMP2 (bone morphogenetic protein 2)
- COL11A1 (collagen type XI alpha 1 chain)
- CRP (C-reactive protein)
- HGD (homogentisate 1,2-dioxygenase)
- HPGD (15-hydroxyprostaglandin dehydrogenase)
- MMP14 (matrix metallopeptidase 14)
- CHST3 (carbohydrate sulfotransferase 3)
- ATL3 (atlastin GTPase 3)
- HAMP (hepcidin antimicrobial peptide)
- HJV (hemojuvelin BMP co-receptor)

Score below 0.1, mostly text-mined (167):
TNF, HLA-DRB1, IL1B, IL6, CHI3L1, F9, IL1RN, IL10, IL17A, COX8A, F8, IFNG, CXCL8, PTGS2, B2M, HLA-B, IL1A, IL1R1, IL7, MMP13, MT-CO2, MAPK1, PTGS1, CCL2, TLR4,
VEGFA, GRAP2, ADAMTS4, DKK1, SOST, MTCO2P12, ACR, ACVR1, ADCYAP1, ACAN, ANK1, AREG, ATF3, BMP7, BMPR1A, CALCA, FLVCR2, CD14, CD68, CHI3L2, CCR5, ACKR2, COL1A1, COMP, CREB1,
CRH, CRK, CRYGD, MAPK14, SLC25A10, CCN2, DCN, EPHB2, ESR1, F2RL1, FCGR2A, FGF1, FGF2, FLT1, FRZB, GABPA, CBLIF, GNAS, GPT, GRN, HLA-A, HMOX1, TNC, IL2RA, IL4,
IL6ST, IL9, INSRR, ISG20, KDR, KIR3DS1, KRT5, LGALS3, LMNA, LTA, MATN3, MBL2, MBP, MFAP4, MMP3, MMP9, MMP10, MMP19, MT-CO1, MTX1, NFE2L2, GNE, NODAL, OSM, P2RX7,
PRKN, PCOLCE, POMC, PPARG, MAPK8, PSMB9, RXRB, S100A1, S100A8, S100A12, S100B, CCL8, CCL18, SFTPD, CNTN2, TGFB1, THBS1, TNNC1, HSP90B2P, HIRA, VIM, VIP, AIMP2, ADIPOQ, LRPPRC,
FST, AHSA1, ADAMTS5, PADI2, SMUG1, RNF19A, POLDIP2, ACAD8, IL22, AK3, FOXP3, IL23A, ASPN, TXNL4B, MYDGF, NOD2, MUL1, SYVN1, NLRP3, OSBPL5, CTHRC1, RBM45, HT, IL34, WIPF2,
IL23R, GPBAR1, CBLL2, COPD, IFNL3, IFNL1, HCCAT5, NIPAL4, HCG26, MIR145, MIR449A, SIGLEC14, ERVK-2, ERVK-12, ERVK-22, ERVK-11, LINC02605
